GO term: GPI mannosyltransferase activity
Species: Arabidopsis thaliana
Database: Gene Ontology annotations
Description: Catalysis of the transfer of an alpha-D-mannosyl residue from dolichol-P-mannose to GlcN-acyl-PI bearing 0-3 mannoses during formation of the GPI precursor.
Identifier: GO:0004376
Synonyms: glycolipid mannosyl transferase activity
Parent terms: is a mannosyltransferase activity
Aspect: molecular function
Evidence codes: IEA electronic annotation

Genes annotated directly (2):
- PNT1 (mannosyltransferase family protein): enables, IEA
- AT1G11880 (transferases, transferring hexosyl groups): enables, IEA
